Organism: Homo sapiens
Source: miEAA, NPInter mature

microRNAs (1):
hsa-miR-106a-3p

microRNA set: RP11-98D18.3
